# glucose-6-phosphate isomerase activity

Organism: Aspergillus nidulans FGSC A4
Source: Gene Ontology annotations
Aspect: molecular function
Evidence codes: IBA biological aspect of ancestor; IEA electronic annotation

Catalysis of the reaction: alpha-D-glucose 6-phosphate = beta-D-fructose 6-phosphate.

Genes annotated directly (1):
- ANIA_06037 (glucose-6-phosphate isomerase): enables, IBA; IEA

Identifier: GO:0004347
Parent terms: is a intramolecular oxidoreductase activity, interconverting aldoses and ketoses
